# RNA polymerase II transcription repressor complex

Organism: Drosophila melanogaster
Source: Gene Ontology annotations
Aspect: cellular component
Evidence codes: IPI physical interaction

A protein complex, located in the nucleus, that possesses activity that prevents or downregulates transcription from a RNA polymerase II promoter.

Genes annotated directly (9):
- ctp (cut up): part of, IPI with piwi, Panx, nxf2 PMID:33538693
- H (Hairless): part of, IPI with Su(H) PMID:12154126; IPI with Su(H) PMID:21737682; IPI with Su(H) PMID:30612166
- Mad (Mothers against dpp): part of, IPI with shn, Med PMID:12705870; IPI with shn, Med PMID:17008448
- Med (Medea): part of, IPI with shn, Mad PMID:12705870; IPI with shn, Mad PMID:17008448
- nxf2 (nuclear RNA export factor 2): part of, IPI with piwi, ctp, Panx PMID:33538693
- Nxt1 (NTF2-related export protein 1): part of, IPI with ctp, Panx, nxf2 PMID:33538693
- Panx (Panoramix): part of, IPI with piwi, Panx, nxf2 PMID:33538693
- shn (schnurri): part of, IPI with Mad, Med PMID:12705870; IPI with Mad, Med PMID:17008448
- Su(H) (Suppressor of Hairless): part of, IPI with H PMID:12154126; IPI with H PMID:21737682; IPI with H PMID:30612166

Further genes annotated to more specific terms (13):
- Caf1-55 (Chromatin assembly factor 1, p55 subunit)
- Dp (DP transcription factor)
- E2f2 (E2F transcription factor 2)
- lin-52 (lin-52)
- mip120 (Myb-interacting protein 120)
- mip130 (Myb-interacting protein 130)
- mip40 (Myb-interacting protein 40)
- Myb (Myb oncogene-like)
- NC2alpha (Negative Cofactor 2alpha)
- NC2beta (Negative Cofactor 2beta)
- Rbf (Retinoblastoma-family protein)
- Rbf2 (Retinoblastoma-family protein 2)
- wuc (Wake-up-call)

Identifier: GO:0090571
Parent terms: is a transcription repressor complex; is a nuclear protein-containing complex
Child terms with annotated genes: negative cofactor 2 complex (2); DRM complex (11)
